KLF4 (KLF transcription factor 4) (part 5 of 6)
Homo sapiens, UniBind robust binding sites

Method: ChIP-seq peaks with a well-placed motif match, within 1000 bases of a transcription start site; from most of the collection's experiments

Genes with a site, most supported first, continued:
ANKFY1, UBE2G1, MYBBP1A, PELP1, PELP1-DT, TM4SF5, MINK1, RN7SL784P, PFN1, ENO3, INCA1, SLC52A1, ZNF594, ZNF594-DT, NUP88, RPAIN, DHX33, ENSG00000262099, LOC105371509, AC004706.1, MIR4520-1, MIR4520-2, ALOX12P2, ALOX12, AC040977.1,
RNASEK-C17orf49, ENSG00000215067, RNASEK, ACADVL, AC003688.2, GPS2, TMEM95, AC026954.3, PLSCR3, AC113189.1, AC113189.3, SENP3, SNORA48, CD68, MPDU1, MPDU1-AS1, SOX15, CYB5D1, NAA38, ENSG00000279174, ALOX12B, MIR4314, PER1, TMEM107, ENSG00000266824,
BORCS6, ENSG00000271002, AURKB, LINC00324, RANGRF, ARHGEF15, KRABD2, AC135178.4, NDEL1, MYH10, MIR1269B, HS3ST3A1, COX10, COX10-DT, ENSG00000230647, AC005703.4, ENSG00000251537, AC005324.5, TTC19, ZSWIM7, AC002553.1, NCOR1, SNHG29, ENSG00000277108, ZNF287,
RNU6-767P, FLCN, ENSG00000264187, AC055811.3, COPS3, RASD1, ENSG00000273948, ENSG00000274836, DRC3, ATPAF2, GID4, MYO15A, LLGL1, FLII, SHMT1, SLC5A10, EPN2, RNF112, LOC105371574, ALDH3A1, ENSG00000225014, DHRS7B, TMEM11, TMEM11-DT, KCNJ12,
AC068418.1, LINC02693, ENSG00000266673, WSB1, MIR4522, KRT18P55, TMEM97, POLDIP2, VMA12, ENSG00000258924, SARM1, SPAG5, ENSG00000227543, RSKR, AC005726.1, SUPT6H, SDF2, TLCD1, AC010761.6, NEK8, FAM222B, ENSG00000264066, MIR451B, MIR144, MIR4732,
MIR451A, TAOK1, AC068025.1, MIR4523, ANKRD13B, CORO6, SSH2, AC023389.1, EFCAB5, NSRP1, AC104984.2, hsa-mir-423, MIR423, MIR3184, SLC6A4, TMIGD1, CPD, GOSR1, ATAD5, TEFM, AC138207.4, MIR4725, MIR365B, AC007923.4, COPRS,
UTP6, LRRC37B, ENSG00000264300, ENSG00000277511, AC026620.1, MYO1D-DT, CCL7, CCT6B, ZNF830, LIG3, Vault, RAD51D, SLFN5, AC022916.1, ENSG00000289211, SLFN12, SLFN13, PEX12, AP2B1, TADA2A, ACACA, SYNRG, AC243585.2, PIP4K2B, AC006441.3,
CACNB1, RPL19, CDK12, NEUROD2, PGAP3, GSDMB, THRA, NR1D1, ENSG00000278918, GJD3, RNA5SP441, TNS4, ENSG00000291165, ENSG00000236473, AC019349.1, KRT15, KRT19, KRT16, KRT17, KRT42P, NKIRAS2, DNAJC7, C17orf113, HSPB9, KCNH4,
STAT5A, STAT5B, ATP6V0A1, AC067852.3, HSD17B1, HSD17B1-AS1, MLX, PSMC3IP, AC067852.5, TUBG2, WNK4, PSME3, AOC2, IFI35, NBR2, TMEM106A, ENSG00000279602, LINC00910, ENSG00000288909, RNU6-470P, DHX8, MPP2, LSM12, HDAC5, MIR6782,
RUNDC3A, SLC25A39, LOC124904009, GPATCH8, GJC1, EFTUD2, DNAAF19, C1QL1, NMT1, DCAKD, ACBD4, HEXIM2-AS2, SPATA32, MAP3K14, ENSG00000267446, RNU6ATAC3P, GOSR2, ENSG00000261886, ENSG00000262633, AC068234.3, SCRN2, CDK5RAP3, AC004477.3, CBX1, HOXB-AS3,
ENSG00000239552, HOXB3, HOXB7, TTLL6, SNF8, ENSG00000289021, IGF2BP1, AC091133.3, PHOSPHO1, FLJ40194, RPL21P124, NGFR, SPOP, DLX3, AC009720.1, ITGA3, PICART1, AC002401.3, SGCA, TMEM92, MRPL27, EME1, RSAD1, SPATA20, CACNA1G,
MIR8059, AC005920.1, AC005920.3, NME1-NME2, NME1, TOM1L1, PCTP, NOG, DGKE, C17orf67, ENSG00000262408, AC015912.1, TRIM25, AC015912.3, MSI2, LOC101927557, MSI2-AS1, ENSG00000264914, DYNLL2, DYNLL2-DT, OR4D1, ENSG00000290039, YPEL2, MIR4729, DHX40,
RNU6-450P, RNFT1, RNFT1-DT, HEATR6, ENSG00000267416, PPM1D, AC005901.1, INTS2, ENSG00000265262, TANC2, AC005972.3, TACO1, LIMD2, PSMC5, FTSJ3, TCAM1P, AC127029.2, ICAM2, SMURF2, AC037487.2, ENSG00000289587, AC006947.1, CACNG4, ENSG00000289877, AC005544.1,
ENSG00000279361, ENSG00000266858, ENSG00000279880, C17orf58, ENSG00000237854, LOC124904048, ENSG00000291214, AC005332.4, ENSG00000290793, MIR635, PRKAR1A, AC079210.1, FAM20A, LINC01482, ABCA5, LINC01152, COG1, TTYH2, MGC16275, GPRC5C, AC064805.1, RAB37, ENSG00000264659, NHERF1, ENSG00000266036,
MIR3615, USH1G, OTOP2, CDR2L, MRPL58, NT5C, ENSG00000279035, SUMO2, NUP85, MRPS7, GGA3, MIF4GD, MIF4GD-DT, MYO15B, ERLN, SAP30BP-AS1, ITGB4, GALK1, H3-3B, UNK, MIR4738, TRIM47, TRIM65, AC087289.2, FBF1,
SRP68, RNF157-AS1, RNF157, UBALD2, PRCD, SNHG16, AC015802.4, MIR636, RNU6-97P, LINC02080, AC111170.2, ENSG00000267506, AC021683.5, PGS1, CYTH1, TIMP2, CEP295NL, AC100788.1, CANT1, ENGASE, RBFOX3, CBX4, AC100791.1, AC116025.2, GAA,
SLC26A11, SGSH, AC120024.1, AC127496.3, ENSG00000280351, BAIAP2, CEP131, NDUFAF8, ENSG00000185168, ENSG00000263154, ENSG00000279692, AC110285.4, AC139149.1, FAAP100, NPLOC4, TSPAN10, CCDC137, OXLD1, ENSG00000262831, ARHGDIA, AC145207.6, MAFG, MILIP, ENSG00000263585, NOTUM,
ASPSCR1, GPS1, RFNG, DUS1L, FASN, AC129510.1, CCDC57, SLC16A3, CD7, SECTM1, NARF, NARF-AS2, FOXK2, WDR45B, FN3KRP, ENSG00000263063, ENSG00000288807, AP000915.2, YES1, AP000894.4, LOC105371956, SMCHD1, CBX3P2, AP005329.2, TGIF1,
DLGAP1-AS6, AP002478.2, EPB41L3, RN7SL282P, ARHGAP28, ENSG00000266441, SCML2P1, LINC00668, NDUFV2, ENSG00000265257, ENSG00000288939, TWSG1, TWSG1-DT, AP001033.3, ENSG00000212572, LOC101927410, MIR7153, AP001120.1, GNAL, CHMP1B, MPPE1, AP001269.4, ENSG00000266955, ENSG00000289550, AFG3L2,
PTPN2, ENSG00000266969, CEP192, ENSG00000279962, AC015878.2, SNRPD1, ABHD3, AC091043.1, SLC35D4, RMC1, NPC1, LINC01915, PPIAP57, ENSG00000264193, SS18, ENSG00000263862, AC012588.1, AQP4-AS1, PCAT18, AQP4, CDH2-AS1, CDH2, DSC1, DSG1, DSG3,
AC009831.1, TPGS2, KIAA1328, AC087683.3, ENSG00000267097, SIGLEC15, PSTPIP2, ARK2N, ARK2C, ENSG00000280212, ENSG00000266905, ENSG00000264971, AC100778.2, RPL17-C18orf32, RPL17, LINC02837, ACAA2, SCARNA17, ENSG00000252139, ENSG00000267322, MYO5B, MBD1, ELAC1, ENSG00000267699, SMAD4,
ENSG00000289868, ENSG00000265402, C18orf54, STARD6, RAB27B, ENSG00000267325, WDR7, TXNL1, LINC-ROR, ONECUT2, FECH, NARS1, AC027097.2, AC105105.3, LINC03110, MALT1, MALT1-AS1, RAX, RELCH, PIGN, VPS4B, SERPINB5, SERPINB13, TMX3, CD226,
RTTN, LOC105372180, LINC01909, ENSG00000266304, CBLN2, LINC02582, DIPK1C, AC009704.2, ZNF407, ZNF407-AS1, AC015819.5, ENSG00000264116, LINC01893, AC009716.1, ZNF516-AS1, ENSG00000266256, AC027575.2, ENSG00000278330, ATP9B, ENSG00000286186, SLC66A2, AC114341.2, HSBP1L1, ADNP2, PARD6G,
MADCAM1, ENSG00000266933, BSG, FGF22, MED16, RNU6-9, WDR18, RNU6-2, SBNO2, NDUFS7, ENSG00000248015, RPS15, ADAMTSL5, MEX3D, AC012615.4, AC012615.1, AP3D1, DOT1L, SPPL2B, LSM7, TMPRSS9, RNU6-993P, SGTA, ZNF554, ZNF57,
ZNF77, TLE2, TLE5, GNA15, SMIM24, ENSG00000252408, TEKTIP1, ENSG00000267436, APBA3, MRPL54, ENSG00000267148, SIRT6, ANKRD24, FSD1, STAP2, AC104521.1, MPND, CHAF1A, PLIN5, MYDGF, DPP9-AS1, ENSG00000290068, TICAM1, DUS3L, NRTN,
FUT3, RFX2-AS1, ENSG00000284490, MLLT1, ACER1, TNFSF9, AC008760.2, MIR6791, PEX11G, ENSG00000268614, CAMSAP3, MIR6792, XAB2, PET100, ENSG00000268400, STXBP2, AC008763.1, ENSG00000269711, TRAPPC5, AC010336.3, MAP2K7, AC010336.1, AC010336.2, CTXN1, ENSG00000269139,
TIMM44, AC010336.8, ENSG00000167774, RPS28, NDUFA7, KANK3, HNRNPM, ENSG00000279827, ZNF414, ADAMTS10, AC008734.1, ENSG00000283108, ZNF266, ENSG00000287275, ZNF560, AC008567.2, ZNF121, AC008759.3, SHFL, ANGPTL6, PPAN, PPAN-P2RY11, EIF3G, MIR4322, S1PR2,
AC011511.3, ICAM5, ICAM3, CDKN2D, AP1M2, DNM2, MIR638, LDLR, SWSAP1, AC024575.1, ZNF653, ENSG00000267477, ECSIT, ZNF833P, ZNF441, ZNF491, AC008543.5, ZNF440, ENSG00000278897, ZNF700, ENSG00000267179, ZNF433-AS1, ENSG00000286098, ZNF433, ENSG00000257355,
ZNF878, ZNF844, ZNF20, ENSG00000213297, ZNF625, ZNF136, ZNF563, ZNF799, ENSG00000268744, ZNF443, ENSG00000268870, ZNF709, ENSG00000269755, ZNF791, ZNF490, MAN2B1, WDR83, FBXW9, BEST2, PRDX2, RNASEH2A, RTBDN-AS1, DNASE2, AC020934.2, GCDH,
GADD45GIP1, NFIX, AC007787.1, AC005546.1, MRI1, C19orf53, AC008686.1, ENSG00000267519, BRME1, CC2D1A, RFX1, AC022098.4, ENSG00000141858, PRKACA, AC008569.1, PKN1, GIPC1, TECR, MIR639, NDUFB7, ADGRE3, ZNF333, ADGRE2, SLC1A6, CASP14,
SYDE1, EPHX3, BRD4, AC005785.1, CYP4F3, CYP4F12, ENSG00000280412, HSH2D, KLF2-DT, EPS15L1, C19orf44, CALR3, CHERP, AC008764.6, SLC35E1, LOC105372295, SIN3B, CPAMD8, OCEL1, NR2F6, AC010319.3, COLGALT1, UNC13A, MAST3, CIST1,
IQCN, LSM4, RN7SL513P, MIR3189, ISYNA1, CRLF1, TMEM59L, CRTC1, COPE, DDX49, SLC25A42, NR2C2AP, SUGP1, MAU2, TSSK6, NDUFA13, ENSG00000258674, CILP2, ENSG00000259242, PBX4, LPAR2, GMIP, ATP13A1, ZNF682, ENSG00000268620,
ZNF429, ZNF43, LINC01233, ZNF730, AC074135.1, ENSG00000269107, ENSG00000283201, AC092329.4, ZNF91, RPSA2, AC006504.1, ENSG00000267623, AC005381.1, LOC124904682, UQCRFS1, UQCRFS1-DT, PLEKHF1, CCNE1, URI1, AC008507.2, ENSG00000278875, DPY19L3, DPY19L3-DT, ANKRD27, RGS9BP,
TDRD12, AC008736.2, GPATCH1, CHST8, AC010504.1, UBA2, LOC124904695, WTIP, ENSG00000268751, ZNF302, SCGB2B2, ENSG00000279329, ENSG00000269037, LINC00904, ZNF30, ENSG00000270876, GRAMD1A, ENSG00000269303, LGI4, HAMP, ENSG00000289845, ENSG00000268222, ENSG00000288731, ENSG00000289246, FFAR2,
KRTDAP, SBSN, GAPDHS, TMEM147, TMEM147-AS1, AD000090.1, UPK1A, ENSG00000226510, U2AF1L4, ENSG00000188223, PSENEN, ENSG00000267120, ENSG00000280194, LRFN3, SDHAF1, COX7A1, ZFP82, ZNF566, ZNF566-AS1, ZNF382, ZNF567, ENSG00000225975, ZNF850, ZNF850-DT, ZNF790-AS1,
ZNF585A, ZNF585B, ZNF383, LINC01535, ZNF570, ZNF540, ZNF571, ZFP30, ZNF573, ENSG00000267422, WDR87BP, PPP1R14A, SPINT2, KCNK6, PSMD8, TSLIG3C, MAP4K1, EIF3K, ENSG00000267375, LGALS7B, ECH1, AC011455.1, RINL, PAK4, ENSG00000269172,
SUPT5H, DLL3, EID2, LOC100129935, LGALS17A, CLC, MIR6719, ENSG00000187534, ZNF546, TTC9B, CCNP, AC118344.1, C19orf47, PRX, ACTMAP, SNRPA, B9D2, ENSG00000255730, EXOSC5, BCKDHA, B3GNT8, MIR6797, ERFL, ERF, ENSG00000268643,
LIPE, CEACAM1, LYPD3, PHLDB3, ETHE1, XRCC1, PINLYP, ENSG00000268361, CADM4, LYPD5, ZNF221, ZNF222, ENSG00000267022, ENSG00000267144, ZNF223, ZNF284, ZNF226, AC138470.2, ZNF227, ENSG00000267173, ZNF285, PVR, CEACAM19, MIR8085, NECTIN2,
TRAPPC6A, BLOC1S3, MARK4, GIPR, QPCTL, SNRPD2, DMPK, DMWD, IRF2BP1, MYPOP, NANOS2, NOVA2, IGFL4, IGFL3, IGFL2, ENSG00000277748, HIF3A, PNMA8B, AC093503.2, PTGIR, PRKD2, STRN4, ZC3H4, LOC124904731, C5AR2,
MEIS3, RN7SL322P, AC011466.1, EMP3, GRIN2D, GRWD1, KCNJ14, SULT2B1, AC022154.1, CA11, IZUMO1, LOC105372432, NUCB1-AS1, LHB, KCNA7, PPFIA3, C19orf73, TRPM4, TEAD2, GFY, FLT3LG, ENSG00000273189, RPL13A, SNORD35B, MIR150,
RCN3, BCL2L12, IRF3, PRMT1, RNU6-841P, LOC105372435, MED25, IZUMO2, ENSG00000268518, JOSD2, SHANK1, C19orf48P, TMEM277P, KLK1, KLKP1, ENSG00000269495, KLK6, KLK7, KLK8, KLK9, ENSG00000269741, KLK12, KLK13, KLK14, CTU1,
ENSG00000267905, AC008750.4, ZNF175, ENSG00000289967, HAS1, ZNF649, ZNF350, ZNF615, ZNF614, ZNF432, AC011468.5, ZNF616, ENSG00000243680, AC011468.3, ZNF480, AC010320.3, ZNF611, ZNF320, ZNF702P, ERVV-2, ENSG00000291131, ZNF677, ZNF525, ZNF813, ZNF331,
ENSG00000269842, MIR935, CACNG6, PRPF31, TFPT, TNNI3, DNAAF3-AS1, ENSG00000267110, AC010327.5, AC010327.7, PPP6R1, COX6B2, TMEM190, RPL28, MIR6805, UBE2S, SHISA7, ISOC2, NAT14, ZNF579, CCDC106, LINC01864, ZNF444, AC006116.9, ZNF542P,
ZNF582, ZNF582-DT, ZNF583, DUXA, ZNF264, AURKC, ZNF460, ZNF460-AS1, ZNF304, AC005261.2, ZNF548, ENSG00000269533, ZNF749, ZNF772, ENSG00000268163, ENSG00000268266, ZNF419, ENSG00000268107, ZNF773, ZNF549, ZIK1, ZNF211, TPRG1LP1, ZNF154, ZNF671,
ZNF776, ZNF552, ENSG00000268750, ZNF587B, ZNF587, ZNF814, ZNF606, ZNF606-AS1, ZNF329, LOC124904784, ERVK3-1, LOC100887072, LOC105372480, A1BG-AS1, RPS5, MIR4754, ZNF324B, ZNF324, SLC27A5, TRIM28, RN7SL525P, MIR6807, CHMP2A, AC144450.1, AC093390.2,
TRAPPC12, ADI1, LOC124907725, AC108488.1, RPS7, LOC124907726, DCDC2C, AC010907.1, SOX11, ENSG00000224128, RSAD2, CMPK2, RNF144A, ENSG00000289191, KIDINS220, ENSG00000242136, IAH1, RNU4-73P, RRM2, AC092687.2, FLJ33534, CIMIP5, NTSR2, LOC100506405, AC009486.1,
LOC100506474, AC073062.1, AC011897.1, DDX1, MYCN, GACAT3, CYRIA, VSNL1, AC079148.2, ENSG00000235911, LINC00954, TTC32, ENSG00000271991, LAPTM4A, PUM2, HS1BP3-IT1, ENSG00000279526, ATAD2B, PFN4, ENSG00000276087, ITSN2, ADCY3, GAREM2, SELENOI, ADGRF3,
DRC1, CIMIP2C, TMEM214, PREB, KRTCAP3, CCDC121, GPN1, SUPT7L, SLC4A1AP, LINC01460, LOC105374378, MRPL33, BABAM2, RBKS, ENSG00000227938, AC074011.1, PPP1CB, LOC100505774, SPDYA, AC097724.1, TRMT61B, PCARE, LBH, CAPN14, XDH,
SPAST, LTBP1, VIT, HEATR5B, GPATCH11, EIF2AK2, NDUFAF7, CEBPZ, PRKD3, PRKD3-DT, AC009229.1, ENSG00000271443, GALM, GEMIN6, SOS1, MAP4K3, MAP4K3-DT, THUMPD2, LINC01914, EML4, EML4-AS1, ENSG00000276670, RHOQ, ATP6V1E2, CRIPT,
PIGF, ENSG00000239332, STPG4, CALM2, ENSG00000273269, VN1R18P, RNU6-282P, LHCGR, ENSG00000279956, ERLEC1, ENSG00000115239, EML6, ENSG00000227799, RPS27A, CLHC1, AC012358.3, CFAP36, PPP4R3B-DT, PPP4R3B, PNPT1, CCDC85A, ENSG00000225226, ENSG00000233723, BCL11A, ENSG00000271707,
AC010733.2, CCT4, ENSG00000271657, B3GNT2, EHBP1, OTX1, MDH1, WDPCP, PELI1, AC012368.1, ENSG00000290118, LGALSL, ENSG00000223935, AFTPH, LINC02579, ENSG00000226756, SERTAD2, ENSG00000288986, AC007880.1, AC012370.1, ENSG00000226819, AC007403.1, ENSG00000289533, ETAA1, C1D,
AC114802.1, LOC100421347, GFPT1, NFU1, SNORA36C, AC016700.3, LINC01816, PCYOX1, ATP6V1B1, PAIP2B, ZNF638, ENSG00000289463, ENSG00000289327, CYP26B1, EXOC6B, SPR, RAB11FIP5, AC010913.1, CCT7, FBXO41, ALMS1, ENSG00000285068, TPRKB, STAMBP, ENSG00000279181,
MOB1A, MTHFD2, AC073263.2, DCTN1, WDR54, ENSG00000159239, C2orf81, RTKN, WBP1, MRPL53, PCGF1, TLX2, M1AP, LOC102724497, LOC102724482, AC104135.1, EVA1A, MRPL19, GCFC2, AC005034.6, USP21P2, ENSG00000229385, AC079896.1, SUCLG1, ENSG00000289076,
AC022210.2, KCMF1, CAPG, MAT2A, PARTICL, GGCX, VAMP5, USP39, C2orf68, ST3GAL5, REEP1, KRCC1, ENSG00000283270, ENSG00000290802, IGKV2D-40, IGKV6D-41, ENSG00000287362, MRPS5, PROM2, FAHD2A, ANKRD33BP1, LINC03052, ENSG00000291126, ASTL, STARD7,
ENSG00000204685, ITPRIPL1, NEURL3, LMAN2L, ANKRD39, SEMA4C, CRACDL, TSGA10, AC079447.1, C2orf15, LIPT1, ENSG00000273155, AC018690.1, PDCL3, CNOT11, CREG2, RFX8, ENSG00000288948, ENSG00000281162, IL1R2, IL1R1, IL36R, IL18R1, SLC9A4, SLC67A2,
TMEM182, AC068535.2, LINC01159, ROSSALIND, TSLIG2, ENSG00000272994, NCK2, ENSG00000229457, SLC5A7, RANBP2, AC011753.2, MALL, NPHP1, AC017002.6, ZC3H8, ZC3H6, CHCHD5, SLC20A1, ENSG00000237753, IL1A, LOC124907871, IL36G, IL36RN, RNU6-1180P, ENSG00000279957,
LINC01191, AC010982.2, LOC102723413, CCDC93, ENSG00000279227, ENSG00000226856, EN1, C1QL2, DBI, C2orf76, CFAP221, PTPN4, AC012363.2, CLASP1, NIFK-AS1, CNTNAP5, CNTNAP5-DT, ENSG00000288524, MAP3K2, MAP3K2-DT, MIR4783, AC010976.1, IWS1, LIMS2, POLR2D,
AMMECR1L, SAP130, RNA5SP103, ENSG00000289374, SMPD4, MZT2B, PTPN18, AMER3, LOC124907890, ARHGEF4, ARHGEF4-AS1, NCKAP5-AS1, NCKAP5-AS2, AC092623.1, MGAT5, RAB3GAP1, UBXN4, CXCR4, LINC02631, AC092620.2, ARHGAP15, QTMAN, ZEB2, ENSG00000229143, ACVR2A,
ENSG00000228236, LYPD6, RND3, RBM43, AC079790.1, AC012443.2, GPD2, UPP2, PKP4, CCDC148, TANC1, AC008063.2, IFIH1, GCA, FIGN, GRB14, AC019197.1, SCN2A, AC009495.3, B3GALT1, AC073050.1, STK39, NOSTRIN, DHRS9, FASTKD1,
PHOSPHO2, CFAP210, ENSG00000213160, SSB, METTL5, SP5, ERICH2, ENSG00000234350, GORASP2, SLC25A12, HAT1, METAP1D, RAPGEF4, MAP3K20, RPL5P7, SP3, AC016737.2, OLA1, LINC01305, AC010894.3, ENSG00000279884, CHN1, ATP5MC3, LNPK, HOXD8,
HOXD1, HAGLR, MIR7704, LINC01116, LINC01117, ENSG00000223777, AC074286.1, HNRNPA3, AC079305.3, MIR4444-1, ENSG00000225808, AC079305.1, AGPS, AGPS-DT, FKBP7, PLEKHA3, ENSG00000237298, CERKL, DNAJC10, NCKAP1, AC097500.1, ZC3H15, ITGAV, ENSG00000276828, ANKAR,
INPP1, MFSD6, NEMP2, NEMP2-DT, AC006460.1, GLS, AC005540.1, AC067945.4, MYO1B, MYO1B-AS1, ENSG00000274845, CAVIN2, ENSG00000233766, PGAP1, ANKRD44, ENSG00000225979, MOB4, AC020550.2, RNU7-147P, SATB2-AS1, KCTD18, ENSG00000291279, ENSG00000290906, ORC2, ENSG00000183308,
FZD7, AC069148.1, FAM117B, RPL23AP36, ABI2, PARD3B, NRP2, ENSG00000225216, CMKLR2, AC007879.3, PLEKHM3, MAP2, ENSG00000234281, LANCL1, ERBB4, BARD1, SNHG31, AC072062.1, AC012668.2, ENSG00000237525, AC122136.1, MREG, XRCC5, LINC01963, RPL37A,
RPL37A-DT, LINC01280, ENSG00000233143, RNA5SP120, AAMP, CATIP-AS1, ENSG00000288819, SLC11A1, PLCD4, RNF25, STK36, WNT10A, LOC124906119, CDK5R2, CRYBA2, ZFAND2B, ABCB6, ANKZF1, ATG9A, TUBA4A, TUBA4B, PTPRN, SPEG, LOC124908064, AC009955.2,
LOC105373888, ENSG00000231802, AC019211.1, AC093083.1, EPHA4, AC079834.2, CT75, SGPP2, FARSB, AP1S3, CUL3, DOCK10, AC062015.1, RHBDD1, ENSG00000290086, MFF, MFF-DT, SLC19A3, ENSG00000279964, SP100, ITM2C, ENSG00000230385, ENSG00000235013, AC009407.1, AC017104.1,
NUCLEOLIN, LINC00471, PTMA, RPL28P2, NPPC, DIS3L2, ENSG00000204121, EFHD1, NGEF, AC114812.2, HJURP, TRPM8, ARL4C, LOC124907998, COPS8, COPS8-DT, LOC105373953, COL6A3, UBE2F, UBE2F-SCLY, SCLY, ESPNL, HES6, AC016999.1, ENSG00000274346,
NDUFA10, AC124861.1, GPC1, CAPN10, CAPN10-DT, AGXT, SNED1, ENSG00000225521, MTERF4, ENSG00000289253, ANO7, FARP2, BOK, LOC105373974, ATG4B, THAP4, GAL3ST2, ENSG00000235151, ZCCHC3, NRSN2, SRXN1, TMEM74B, ENSG00000274269, C20orf202, RAD21L1,
SIRPB1, ENSG00000260861, LOC100289473, STK35, TGM3, SNRPB, ZNF343, ENSG00000256566, NOP56, MIR1292, PCED1A, VPS16, DDRGK1, ITPA, ENSG00000289494, ENSG00000226632, ATRN, ADISSP, CENPB, AP5S1, RNF24, AL133396.2, RASSF2, AL121890.5, TMEM230,
AL121757.2, GPCPD1, SHLD1, TRMT6, MCM8, ENSG00000286235, CRLS1, MCM8-AS1, ENSG00000228482, ENSG00000224711, MKKS, SLX4IP, JAG1, AL158042.1, ENSG00000271397, TASP1, SEL1L2, MACROD2, RNU6-228P, AL121582.1, ENSG00000287410, KIF16B, RRBP1, KAT14, PET117,
DZANK1, POLR3F, RBBP9, SEC23B, SMIM26, ENSG00000284776, ENSG00000232675, NAA20, ENSG00000243810, RALGAPA2, KIZ, ENSG00000258197, LINC00656, RNA5SP478, LINC03125, ENSG00000234832, CST11, CST9LP2, CST9, CST5, APMAP, AL035661.2, ACSS1, DEFB122, REM1,
HM13, AL110115.1, HM13-IT1, RNU6-384P, AL110115.2, ID1, BCL2L1, TPX2, ENSG00000289492, CCM2L, TM9SF4, NOL4L, NOL4L-AS1, NOL4L-DT, C20orf203, COMMD7, ENSG00000285382, EFCAB8, PXMP4, ZNF341, LOC124904890, EIF2S2, MAP1LC3A, PIGU, TRPC4AP,
ENSG00000235214, EIF6, SACK1C, ERGIC3, SPAG4, RNU6-759P, PHF20, RNU4-40P, SCAND1, AAR2, ENSG00000289373, DSN1, SAMHD1, MANBAL, AL109614.1, CTNNBL1, VSTM2L, TGM2, AL359555.2, BPI, SNHG17, RALGAPB, PPP1R16B, MIR6871, CHD6,
AL049812.2, TOX2, HNF4A, R3HDML-AS1, MIR3646, SERINC3, ADA, CCN5, TOMM34, STK4, WFDC5, ENSG00000283142, LOC101929863, PI3, SLPI, AL021578.1, SDC4, SYS1, SYS1-DBNDD2, PIGT, WFDC2, EPPIN, RNU6ATAC38P, DNTTIP1, WFDC3,
CTSA, SLC12A5, SLC12A5-AS1, NCOA5, CD40, SLC35H1, LOC124904917, SLC13A3, EYA2, LOC100131496, ENSG00000289895, RPL35AP, ENSG00000287335, AL137078.1, ARFGEF2, STAU1, DDX27, PTGIS, RNU6-919P, SLC9A8, SPATA2, RNF114, PEDS1-UBE2V1, PEDS1, CEBPB-AS1,
PELATON, LINC01271, AL133230.1, RIPOR3, PARD6B, ADNP-AS1, NFATC2, ATP9A, SALL4, TSHZ2, AL391097.2, ENSG00000287886, CYP24A1, AL133335.2, PFDN4, TFAP2C, RBM38, ENSG00000291067, RAB22A, ENSG00000215440, AL132655.3, MIR298, ATP5F1E, ENSG00000289837, AL389889.1,
PHACTR3, CDH4, TAF4, LOC105372705, ADRM1, RPS21, RPS21-DT, RBBP8NL, LOC105372710, ENSG00000273812, ENSG00000289634, AL357033.1, ENSG00000223669, SLC17A9, AL096828.1, FLJ16779, ARFGAP1, CHRNA4, LOC100130587, PTK6, GMEB2, MHENCR, TNFRSF6B, ENSG00000273154, AL121845.4,
LIME1, ZBTB46, ENSG00000268858, SAMD10, PRPF6, RGS19, LKAAEAR1, ABCC13, HSPA13, RBMX2P1, NRIP1, USP25, LINC01549, C21orf91, NCAM2, ATP5PF, GABPA, CYYR1-AS1, ENSG00000232855, HEMK2, ENSG00000156273, MIS18A, URB1, ENSG00000256073, LINC00945,
ENSG00000223799, IL10RB, IFNGR2, SLC5A3, MRPS6, ENSG00000272657, CLIC6, ENSG00000234703, ENSG00000230212, CHAF1B, TTC3, PIGP, AP001429.1, AP001407.1, KCNJ6, ERG, ENSG00000205622, LCA5L, SH3BGR, BACE2, MIR3197, ENSG00000280109, FAM3B, MX2, AP006748.1,
PCSEAT, ENSG00000227702, LINC00112, LINC00479, AP001615.1, RIPK4, ENSG00000289513, C2CD2, ZBTB21, ZNF295-AS1, RNA5SP492, RSPH1, RSPH1-DT, AP001625.1, AP001628.2, WDR4, AGPAT3, ENSG00000288593, TRAPPC10, ENSG00000230061, LRRC3, LRRC3-DT, ENSG00000228709, UBE2G2, ENSG00000236519,
SUMO3, PTTG1IP, ENSG00000289009, AL844908.2, SLX9, LINC01547, COL18A1-AS2, SLC19A1, LOC101928796, COL6A1, AP001476.3, AP001469.3, MCM3AP, YBEY, DIP2A, ENSG00000289421, CECR3, USP18, DGCR5, DGCR2, ENSG00000260924, ENSG00000289481, SLC25A1, UFD1-AS1, C22orf39,
AC000068.2, UFD1, CDC45, SEPTIN5, SEPT5-GP1BB, GP1BB, MIR4761, MIR185, DGCR8, ZDHHC8, DGCR6L, AC007663.3, AC007731.5, ZNF74, KLHL22, CRKL, LINC01637, LZTR1, AC002470.1, THAP7, THAP7-AS1, PPIL2, RNA5SP493, PPM1F, ENSG00000224086,
IGLV9-49, ENSG00000253234, LOC124900476, ZNF70, GGT5, SPECC1L, ENSG00000215464, SPECC1L-ADORA2A, ADORA2A, UPB1, ADORA2A-AS1, SNRPD3, GGT1, KIAA1671, ASPHD2, HPS4, SRRD, ENSG00000278404, LINC01638, AL049536.1, ENSG00000289489, AL121885.1, MN1, ENSG00000276675, RN7SL162P,
HSCB, CHEK2, XBP1, Z93930.2, ZNRF3, ZNRF3-AS1, KREMEN1, AL031186.1, AP1B1, ENSG00000290778, NIPSNAP1, NF2, MTMR3, TBC1D10A, MTFP1, SEC14L4, PES1, AC005005.4, INPP5J, PLA2G3, RNF185, MIR3928, ENSG00000213888, ENSG00000233733, ENSG00000230866,
SLC5A1, BPIFC, FBXO7, LARGE1, LARGE1-AS1, Z82244.2, Z95114.4, APOL3, APOL4, ENSG00000288778, AL022313.3, AL022313.4, CSF2RB, ENSG00000287236, CARD10, SH3BP1, ENSG00000285304, PDXP-DT, ENSG00000100101, NOL12, TRIOBP, H1-0, MICALL1, PICK1, AL031587.2,
BAIAP2L2, TMEM184B, CSNK1E, ENSG00000291015, KDELR3, DDX17, CBY1, FAM227A, TOMM22, ENSG00000228274, LOC101927202, APOBEC3H, SNORD43, SYNGR1, ENSG00000280216, TAB1, RPS19BP1, ENSG00000261202, ENSG00000289292, SLC25A17, ST13, XPNPEP3, EP300-AS1, ENSG00000235513, RANGAP1,
ZC3H7B, TEF, DESI1, XRCC6, CCDC134, CENPM, SMIM45, SEPTIN3, WBP2NL, PHETA2, SERHL2, ARFGAP3, BIK, EFCAB6, EFCAB6-DT, RTL6, NUP50, NUP50-DT, KIAA0930, SIRAL2, ATXN10, LOC730668, PPARA, CDPF1, ENSG00000289858,
GTSE1, GTSE1-DT, TRMU, CELSR1, ENSG00000288754, GRAMD4, CERK, LINC00898, EPIC1, BRD1, LOC105377205, ALG12, CRELD2, MIR6821, MOV10L1, SELENOO, TRABD-AS1, TUBGCP6, ENSG00000288871, MAPK11, PLXNB2, PPP6R2, ADM2, CIMAP1B, CHKB,
CHKB-DT, MAPK8IP2, ENSG00000251322, TRNT1, LRRN1, AC023483.1, ENSG00000144455, BHLHE40-AS1, ARL8B, EDEM1, AC026202.3, LMCD1, ENSG00000227110, SRGAP3, THUMPD3, AC026191.1, CAMK1, TTLL3, IL17RE, IL17RC, ENSG00000288550, CRELD1, AC022007.1, VHL, IRAK2,
HRH1, AC022001.2, VGLL4, MKRN2, CAND2, IQSEC1, ENSG00000238138, WNT7A, FGD5P1, LINC01267, GRIP2, CAPN7, COL6A4P1, SH3BP5, EAF1, METTL6, ENSG00000249786, RFTN1, UBE2E2, ENSG00000223791, ENSG00000265028, ENSG00000272554, RARB, TOP2B, MIR4442,
NGLY1, OXSM, SLC4A7, RPS12P5, CNOT10, GLB1, TMPPE, CLASP2, ARPP21, STAC, TRANK1, RNU6-1301P, AC126118.1, GOLGA4, GOLGA4-AS1, ITGA9-AS1, ACAA1, ACVR2B-AS1, WDR48, SCN11A, GORASP1, TTC21A, CSRNP1, LOC105377035, AC092058.1,
MYRIP, ENSG00000289169, MRPS31P1, ENSG00000252409, CCK, AC018358.1, ENSG00000230084, LOC124906232, HIGD1A, ENSG00000280571, ZNF662, SNRK, AC006058.3, ZNF852, ZNF35, AC124045.1, ZNF502, ZNF501, TMEM42, MIR564, EXOSC7, CLEC3B, SLC6A20, ENSG00000288720, LZTFL1,
AC099782.2, XCR1, CCR3, UQCRC2P1, LINC02009, CRIPTO, LRRC2, PRSS50, ENSG00000206549, ENSG00000226074, ENSG00000284672, KLHL18, DHX30, MIR1226, CAMP, NME6, ENSG00000289043, TREX1, MIR6823, UQCRC1, SLC26A6, PRKAR2A, PRKAR2A-AS1, P4HTM, LOC124909376,
QARS1, ENSG00000270441, CCDC71, NICN1, ENSG00000283189, AMIGO3, CDHR4, TRAIP, MON1A, RBM5, SEMA3F, ENSG00000207922, U73169.1, ENSG00000232352, NPRL2, CYB561D2, ENSG00000272104, TMEM115, AC096920.1, CISH, MAPKAPK3, MANF, ENSG00000288988, RAD54L2, TEX264,
LOC124906237, GRM2, PARP3, RRP9, ABHD14B, ABHD14A-ACY1, ABHD14A, ACY1, TWF2-DT, TWF2, GLYCTK, SEMA3G, NISCH, NT5DC2, UQCC5, RNU6-856P, STIMATE, STIMATE-MUSTN1, ENSG00000289519, RFT1, PRKCD, SELENOK, ENSG00000289063, WNT5A, WNT5A-AS1,
SPATA12, AC097358.2, APPL1, HESX1, ENSG00000174840, AC092418.2, ARF4, FLNB, ACOX2, FHIT, CADPS, ATXN7, SCAANT1, PSMD6, PRICKLE2, PRICKLE2-DT, MAGI1, SLC25A26, ARL6IP5, FRMD4B, ENSG00000239263, RNU6-281P, FOXP1, AC097634.2, EIF4E3,
LINC00870, SHQ1, PPP4R2, ROBO2, ROBO1, VGLL3, CHMP2B, HTR1F, CRYBG3, ENSG00000282527, LOC105373999, CLDND1, CLDND1-AS1, PDLIM1P4, DCBLD2, AC091212.1, ENSG00000184220, FILIP1L, TOMM70, LNP1, TMEM45A, TFG, ABRAXAS1P1, SENP7, ENSG00000175841,
TRMT10C, NXPE3, AC020651.2, ALCAM, LINC01215, IFT57, CIP2A, DZIP3, ZFAND2AP1, ZBED2, PLCXD2, ENSG00000240766, GCSAM, TBILA, ENSG00000279349, SLC35A5, ATG3, GTPBP8, AC074044.1, BOC, SPICE1, ENSG00000285943, ATP6V1A, AC108693.2, QTRT2,
CCDC191, AC093010.2, GAP43, RN7SL815P, ARHGAP31, CD80, ENSG00000272967, PLA1A, GSK3B, AC126182.3, POLQ, ARGFX, GOLGB1, ENSG00000288868, WDR5B, ENSG00000242531, WDR5B-DT, PDIA5, HACD2, ENSG00000239523, CCDC14, KALRN, HEG1, SLC12A8, SLC41A3
